Organism: Drosophila melanogaster
Source: FlyEnrichr library GO Biological Process GeneRIF
Set type: genes linked to the term through PubMed papers that mention both

Genes (14):
MCPH1, ens, Ote, BubR1, Cdlc2, msps, Klp10A, cnn, Akt, mst, tacc, Grip84, asp, DCTN1-p150

Set: mitotic centrosome separation (GO:0007100)
